# CUL4A (cullin 4A) (part 1 of 4)

Organism: Homo sapiens
Source: GTRD 20.06
Method: at least one ChIP-seq meta-cluster of the factor in the promoter, -1000 to +100 bp from the transcription start site

Bound genes (9605):
EPHB6, AURKC, GPNMB, RPS3AP49, LYZL6, ENSG00000225014, WAS, AC004160.1, CERS4, SNORD116-16, MAF1, UBXN6, TMEM165, CYP2A7P1, TBC1D32, FANCM, AP2M1, RASAL3, ZSWIM8, CST5, IBA57, PFKFB2, SLC22A5, SLC9A1, MICALL2,
PPP1R11, CLEC3B, ENSG00000279803, ENSG00000256518, LDLRAD4, TMEM97, LINC00993, CRTAC1, ASAP1, TPST2, MED6, C2CD2, SH2D3C, AC008686.1, SKIC2, LINC02931, MIR4326, LZTS2, IQSEC2, PAN2, DNAJB13, KLF11, ENSG00000281641, USP2-AS1, ENSG00000230400,
CHMP5, ENSG00000237945, RASAL2, ENSG00000265028, ENSG00000274381, ELOBP4, ZNF836, USP7, MIR4317, RBPMS, MIR6809, SLC11A2, KNTC1, TPPP3, AC108693.2, MAPK8IP1, ANKRD11, LMTK3, SRSF1, RFX5, CLEC4OP, MOCS2, PABPC1L, IGLV7-46, TRIM10,
PCNX4, SRGAP3-AS3, MC5R, AC116456.1, TOX, IQCF5, ENSG00000253794, BACE1, GPRASP3, UBE2E1, FBLN5, ABCB9, CFAP91, VTA1, ACSL6, SEMA6C, COL4A3, SLC31A1, GAMT, CNOT3, ATP9B, MIR6779, AC012560.1, TTYH3, ENTPD3-AS1,
RMI1, AL031709.1, SEH1L, RAB40C, OTOP1P1, ENSG00000248511, SLC4A2, LINC00906, NUP43, FRS3, LBH, KRT71, ALOX15P2, ENSG00000280194, MYL6, AC125494.1, AC093249.2, COMT, LINC01750, LOC105372068, FDPS, EVX1-AS, NCOR2, CORO7, TFDP2,
PRCD, NCS1, STARD3, ENSG00000270252, CLPB, ENSG00000232144, DHRS2, LINC01586, LINC00917, ENSG00000205018, TMEM145, EEF1AKMT3, PRRG2, ENSG00000213247, ZFP30, SLC25A51, ENSG00000231424, THEM5, PIGS, GLP1R, SART1, RNU1-129P, AJAP1, AC130895.1, AC002128.1,
SNED1, HM13, SCART1, ENSG00000253582, LOC124902815, STIMATE, EXOSC2, ALKBH1, AOC4P, FYN, THY1, TEF, SUN2, PFKFB1, FBL, SLC26A6, MCFD2, ENSG00000235267, KLRG1, MIR4736, SNHG16, ENSG00000226024, SPIN2B, AC034223.2, PPP1R18,
TMC8, RUSC2, DYRK1B, ENSG00000229492, EVL, CGGBP1, HSF1, LRRC3, LUNAR1, SOCS5, NUDT9, TRIM50, KHK, SMIM22, SFPQ, AC087260.1, ENSG00000279812, ENSG00000279517, EFHC1, ENSG00000282024, CHDH, SZT2-AS1, AL844908.2, UBE2C, SLITRK4,
ANKRD53, AL008638.1, MOBP, PROSER2-AS1, PTPN18, SATB1, ENSG00000235411, ENSG00000241777, TMEM163, RIN1, SRCIN1, LINC02003, LRRC34, PLXNA3, LINC02443, AC103702.1, KCNN1, CRYM, IQSEC3P2, CNTD1, ENSG00000249967, COPZ1, ZNF300, NDRG3, NADK2,
LINC01979, SLC29A1, PAK1, ACTN1, LOC105371559, AC245128.3, EIF3D, MYO1B, HMCN2, TRIM29, ERAS, HOXA9, TM7SF2, SLC22A4, KRTAP10-10, COL7A1, ENSG00000228956, ITGA5, ENSG00000260109, AL512604.3, VPS52, AC019193.3, ENSG00000278852, GRM4, HAGLR,
POLR2C, AC090630.1, TSPAN18, XPNPEP1, MOB3B, SPAG9, NEURL4, ENSG00000227036, AP003071.3, LINC02991, IGFLR1, RBKS, ENSG00000268361, KHDC1-AS1, LRRC4C, ENSG00000253913, VPS16, ST3GAL6, AL121829.2, PDZD8, OR10AD1, RBMS1, BABAM2, FBXW5, AC007834.1,
CASTOR3P, DKK3, TMEM79, ENSG00000267779, ZNF239, CHRD, PRR16, SP5, SLC1A3-AS1, CNTN5, RNVU1-23, JPH2, AC113615.1, YME1L1, GALNTL6, ZBTB40, ENSG00000234771, DNASE1, ACTMAP, ENSG00000278860, ENSG00000258677, RBP5, AC087289.5, ENSG00000225813, LOC729732,
CAP1, KCNK12, ENSG00000222439, DNASE1L1, TMC5, AC093496.1, IGLV2-28, CYBC1, BCL3, ARPC2, PIEZO1, PLEKHG4B, CUZD1, ZNF623, Y_RNA, CDK5R1, ALKBH8, CARS1, EPB42, ATAD2B, NAT8, SCGB1D4, ZFPM1-AS1, CXCL5, BSCL2,
FYB2, AC004466.3, ENSG00000283023, TMED1, ENSG00000220125, C8orf44, SLC35B2, CACNB1, SCRIB, ENSG00000235349, VNN2, USP37, HOTAIRM1, ENSG00000237118, ICAM4-AS1, ENSG00000279811, TZMP1, BCAS3, PSG10P, SIRT3, CCDC40, LAPTM4A, ENSG00000272662, AC005013.1, ATP10B,
ENSG00000253196, AOAH, FXYD6P3, DDX51, SNORD115-9, AC106886.3, ENSG00000250644, BAHCC1, AC106712.1, APOE, S100A4, BX322559.1, AC136475.7, FOXL2NB, AC005537.1, NSD1, AOX1, UICLM, DCAF15, TRIP6, ANKRD11-DT, MELTF, DHRS7B, IFI27, MYPN,
TMEM131, CYP2T1P, PRXL2A, POLR1E, ENSG00000206417, ZNF598, ZDHHC3, ACKR2, RN7SL443P, LIFR, MRC2, TRIM39, CASC23, ARL2BP, SLC6A8, ACVR2B, LARGE1, IRF7, CGNL1, CD47, ENSG00000236437, SIAH3, AC023790.2, DRD2, L3MBTL4,
MIEF1, NR1D2, TGIF1, CPEB1, LOC105370103, AC112484.3, MGC12916, ENSG00000258668, CYBA, ZNF252P, P2RX6, TPSD1, AC008982.2, AP001363.2, GSTP1, FAM13A, DET1, ENSG00000271336, DCLRE1A, ECHDC2, DCAKD, BASP1, CDHR5, ENSG00000223774, RNA5SP84,
LOC101927687, METTL6, NR2E1, ACP7, ENSG00000258417, ELOA3D, LINC01987, CLN8, EPS8L2, C3orf62, NABP1, MAGEA11, PIP4K2A, LINC02142, ARVCF, ATP7B, IGHD2-21, CCDC85C, TRPM4, GJB1, ESYT1, FLOT2, AC073257.2, SLC25A39, PPM1K,
POLE, AC097634.2, NAT14, UNC5B-AS1, PRKAB1, COA1, RNA5-8SP2, MGAT5, MIR6823, PRIMA1, SPON2, SORD2P, PARVG, LINC02804, NBEA, AL031587.4, RPL21P76, CORO6, HMOX1, CTC1, NFKBIB, PCDHAC2, WNT1, CLDN4, POLL,
RPL23AP27, ENSG00000268643, LINC01990, ZBTB25, ENSG00000278864, FKBP3, SGK1, MYCBP2, TTC39A, MIR619, AC003070.1, KANSL3, MATCAP2, AP000943.1, GSK3A, MIR199B, GAR1-DT, PEX2, EIF3L, SF1, CYGB, DES, TEDC2-AS1, GPRASP1, ERCC8,
OBSCN, LAMA3, IGLL5, LGALS7B, DAAM2, NOSIP, GOLT1A, LINC01315, NDUFS2, IWS1, AL137027.1, AL035420.3, SLC38A3, APOC4, ENSG00000273677, ENSG00000178130, DCLK3, COQ10A, ELOVL1, ENSG00000260624, ASGR2, PPP5D1P, CCNE1, ARFGEF2, WWP2,
RAD54L, RNA5SP379, HBP1, DPEP2, ENSG00000259404, ENSG00000277766, EXTL1, ZNF263, MTND4P10, CCP110, GATC, HDGFL2, KRTAP10-11, SFI1, STXBP1, SPEG, ST8SIA5, ENSG00000258440, UFSP1, ALPG, CASKIN2, AL021707.3, THBS3-AS1, ENSG00000266786, CNIH2,
LOC105371006, MIR6879, ENSG00000197912, GPR35, MAPK8IP3, RNU6ATAC31P, TBC1D8, MIR139, ZNF841, CACTIN, LINC00336, AC015871.4, TG, ENSG00000181222, AC103726.1, TM4SF1, AC016738.1, MRM2, AKNA, ZMYND15, AC124067.4, LIF-AS2, LOC100506405, COL27A1, PGAM2,
LMCD1, SRCAP, NRXN2, MIR4711, DTL, ENSG00000267624, NMUR1, LOC124904553, HR, AC079210.1, ENSG00000274397, ENSG00000179141, SNRPA, SAP30BP, DTD1-AS1, SDCBP2, GSC, DTNB, SLC29A4, DDX39A, TEX14BP, RAVER1, LRRC3B, TRPT1, SAMM50,
RABGGTA, CLSTN1, CNOT6L, ADK, KAZALD1, AP000879.2, TEX28, CHD7, INPP5F, MIR8079, TGM2, C3orf49, ENSG00000275559, FSD1, MRPL50, SPECC1, SCARF1, EPDR1, PRKCB, COL9A2, ENSG00000250411, PDXK, PEDS1, ENSG00000275115, BPIFA2,
ZFYVE1, FIBCD1, CYP4A27P, ZNF384, TUBA3FP, SRSF5, VIL1, GTF2IRD1, UBE2L6, CHRM3, KIAA0513, TAF6L, RAB31, AL359792.1, RTEL1, DUSP29, MYO10, TSSK4, AC127496.3, PPP4R3B-DT, NPAS2, RPS15P5, ANKRD61, TRIM66, SMUG1-AS1,
BPGM, RABGEF1P1, TMIGD3, RNVU1-4, COL8A1, QRICH2, PPM1N, NDUFAF2, H1-9P, GTF2IP11, SNORA5A, LHFPL7, CDH4-AS2, PSD4, ZNF460, SPINT2, MVD, ZWINT, STOML1, RPL23AP37, ITGA11, TMEM134, ENSG00000273217, BACE2, CHRNA7,
RNU6-220P, CYP11B1, PLK1, SPMIP1, FAM131A, SNORD56, RALBP1, ENSG00000227028, LRRC71, LOC101927993, NARS2, PGAP4, TSPAN1, KDM5C, ACRV1, RN7SKP252, SLC39A5, MMP16, HMGB1P7, CHAMP1, AKAP5, AC118653.1, CD68, ENSG00000260341, ENSG00000213118,
TNS1, IGLV3-10, HPSE, ZNF341-AS1, ENSG00000260608, MMP2, LOC102723335, ENC1, LINC02900, AC010542.5, NUP214, AHCY, DENND2D, RNF112, TOLLIP, CARD14, MIR4289, CDIPTOSP, SEC24D, ENSG00000249240, CSTP1, ACAD11, HOXA13, ENSG00000245750, AC010485.1,
MTCYBP19, VTI1B, ENSG00000277469, MED24, STAG3, ELOBP3, TAL1, ENSG00000260101, NPHP4, GUSBP11, ST6GAL1, SH2D6, ENSG00000236939, AP000781.1, TLR12P, SRC, MIR6770-1, HKDC1, PKP1, ZNF570, AC018695.2, EIF6, ZFHX4, LOC101927188, ANO7,
CCL28, SNAP47, FAM86JP, ACTG1, CHST8, AC007220.1, USP20, ENSG00000272724, ST13P19, MIR4729, MKLN1, AANAT, ENSG00000215447, LINC00863, ASB16-AS1, PELP1, LYRM1, CTTNBP2NL, ENSG00000237940, AP005432.2, SMARCAL1, FBXO3, SLC9A2, PKIG, ZNF223,
SPIN2P1, PALM3, AC135050.4, LOC101927661, NRXN1, NAA80, ZC3H18, HAS2, ENSG00000280016, AGPAT3, PRAC2, MTMR11, ACHE, FAM184B, AF186192.1, CHAT, LITAF, ENSG00000275942, FUBP1, MIR3065, SH3BP5L, LOC100422519, AC073957.1, CYP1B1-AS1, AGAP2-AS1,
DDRGK1, COMMD10, MARCHF11, TMEM208, COPA, CARM1, HIP1R, SPDEF, COL4A2-AS2, ENSG00000170409, MYCL, SYMPK, GSTM2, RBM15, AL354919.1, PEA15-AS1, VCP, PSEN2, EP400, ADGRD1, ENSG00000271240, ADAMTS2, AC112721.2, CNFN, MTMR9,
JMJD7, AL135960.1, RNA5SP97, PIGN, LOC400622, SUCLG2-DT, AFTPH, LOC101928596, RNU4-80P, EVPL, TMEM59, GGCT, ZNF688, ADORA2A, SPATA3, PPP2R5E, GPX3, ENSG00000246889, IGHD2-8, ACY1, ZNF37BP, CIB2, AAMDC, MTFR1L, ENSG00000259867,
ABHD17A, HPN, ACSF3, ERMARD, EXPH5, EPOR, ARHGEF3-AS1, AL162391.1, GP2, CSHL1, AC018552.3, TWNK, ENSG00000258665, ZNF790, SPAG1, SMIM32, AC090952.2, ENSG00000231392, EFNA3, MSANTD4, FLT3LG, TREML4, CMTM1, GTSF1L, MIR7161,
GABBR2, FLG-AS1, NANOS3, IGLV3-16, AL008638.3, HAUS8, RDH8, KCNK10, CCN5, ZNF382, PARP12, INTS1, SPSB1, PYCR1, ENSG00000180221, ENSG00000249673, PIK3CB, AC027682.3, ENSG00000258764, RN7SL752P, LINC01044, RPL38, ZNF567, AC073316.1, RN7SKP283,
ENSG00000280354, ENSG00000254388, GDPD4, AC003991.1, PLXNB1, INPP5K, SEC14L3, ENSG00000214289, DDX39B, AC112503.1, FAP, ENSG00000267630, MPPED1, TIAM2, SRRT, VIPR1, SUCLG1, OXCT2P1, LINC02730, RNU6-388P, LRRC14, KLK8, CENPO, MAP3K12, SPACA6,
TESC, GTF2E1, C9orf152, DEFA7P, UBE3B, HIF3A, LOC101929268, FAXDC2, SOCS4, ING4, MRPS2, ENSG00000205794, TRANK1, CD247, C1QTNF6, TMBIM1, CC2D2A, ST3GAL5, ENSG00000211673, ARNT2, SIRT2, ENSG00000280404, SPATA31F1, DRC11, AC004471.1,
LMNTD1, ACP2, JARID2, EPM2A, ZBTB7B, LINC00489, PTGES3L-AARSD1, MIR3168, THUMPD3-AS1, TCEA2, ENSG00000233937, MMACHC, TPRKB, MIR758, TAF15, GDF6, STAT5A, PRKCZ, AC090912.1, LMAN1, LOC124904640, STX1B, LOC100507384, NDUFB9, SDK1,
AC007563.2, ENSG00000266973, UMAD1, GON4L, HEXIM2-AS2, CFAP44, HIPK4, SERF2, PRODHLP, CSF2RBP1, PITPNM1, AC009686.2, CTSD, CALHM1, LOC102723305, ERN1, NCF2, LOC124900339, SNORD88A, SIRPD, NDUFV1, TCF23, RYR1, ZNF692, ENSG00000183239,
CTNNBIP1, MTBP, LOC124901582, SH2D4A, DDX27, RAC1, EEF1A1P45, SH3BP2, RPL32P1, COL2A1, APPBP2, DLX3, ENSG00000229046, SAMD11, HAAO, ZEB1-AS1, HTD2, AL121761.1, NKX3-1, IRAK1, AKAIN1, AQP5-AS1, CCDC80, ADRA1A, NCAPG2,
AC084855.1, RBCK1, KIF17, ANAPC5, MT1IP, ZSCAN31, SNORD115-2, ENSG00000248275, PSD2, ZBTB43, AC105935.2, AC007375.3, FOXP3, GCC2, LONP1, AP000997.3, SPDYE21, ERICH5, MYL5, DHRS1, TMPRSS3, AL031705.1, ENSG00000282527, SNORA11F, USP34,
TSC22D1-AS1, TIMMDC1, ENSG00000253917, LNP1, ENSG00000242797, ZFP36, IDH1-AS1, RTN4, COL1A2, MIR138-2, AC104365.2, PLCB3, TNNC1, ENSG00000274547, CREM, POLE2, APCS, ENSG00000261242, TTC28, TMTC2, AC134312.4, LENEP, ENSG00000216621, SLCO2B1, LOC105371079,
LOC100422263, RMP64, PDE6A, SMC6, NSUN6, C19orf18, SLC30A7, PPP1R16A, AC124319.2, MYO1C, TFF2, ENSG00000279642, AC027575.2, KNCN, ATP5MC2, ENSG00000270443, LOC102606466, C8orf33, GPR162, FSCN2, C8orf34, ERBB2, AC008808.2, SLC24A4, ZNF8,
KRT8P36, DEFB118, LOC107986400, PHC2, UBA7, RND1, COX6CP15, CD163L1, SLC25A12, HDHD2, ABCD4, RPS17, USP53, TAF4, KBTBD11, GTF3C5, VWA5B1, THRA, AL390718.1, PEA15, SLC29A4P1, MBOAT7, KCTD2, ENSG00000225344, AC004584.3,
KRT16, PDE1B, CUEDC1, ITM2C, LAMA5-AS1, CCBE1, SV2A, CMIP, ENSG00000280255, C19orf12, TPM1, ENPEP, HOXB1, CLASP1, MAPKBP1, GPR108, ENSG00000267120, CALB1, TONSL, AC124301.1, NUDT16, AL391335.1, ENSG00000226025, CFAP99, ENSG00000239763,
EXO5, AC119424.1, MBD3, AC136475.3, BIRC7, POLD2, ENSG00000278745, NEUROD1, ENSG00000267148, LRRC3-DT, CABIN1, TLDC2, RRP15, ENSG00000145391, AL139246.1, POLR1B, ADGRF5P1, ZNF213-AS1, PSAT1, SAA2, TEX38, SYK, AC012615.4, PNO1, KRT86,
SYDE1, TFR2, AC022364.1, PSMD4, TRPV5, MCF2L, AC108058.1, MARS1, CAMK2D, TMEM179, KNSTRN, ENSG00000255105, ENSG00000273154, ZNF667-AS1, PRDX2, NR1H2, MIR22HG, AC006064.1, ENSG00000279035, LOC105373100, EPHA1, KRTAP10-2, AC011510.1, AC012513.1, UBA1,
PAPOLB, AC092720.1, MED29, FAM86FP, SHCBP1L, GRAMD1A, NFKB1, MIR4457, MYCNOS, PACS2, ENSG00000262133, AC008735.4, ISL2, RN7SL808P, CYFIP2, MCFD2-AS1, DGLUCY, MUC13, SLC8B1, CHTF18, PTRHD1, BKGD, LOC105370532, SLC12A5-AS1, CCDC8,
CUL4A, STBD1, USP21, DSE, WIPF2, RPL8P3, ENSG00000237154, UBXN2A, MT3, FFAR1, LINC01500, TMEM263-DT, ENSG00000257389, AUTS2, SET, ZDHHC22, MIR4277, DHRS4-AS1, FXYD6, PITRM1, C2orf92, MTCYBP23, RNF4, SHANK2, RNU6-317P,
ENSG00000270492, AP006333.1, PLXNA2, GRIN2B, EEF1GP3, SPACA3, PITPNM2, BRAT1, KAT6B, GFUS, ERI3-IT1, LPIN1, LINC01471, PSG4, BDP1, TLK2, BACH1-IT3, LINC00469, EPS8L1, ENSG00000228056, MED20, CFAP100, EIPR1, RPH3A, AC010207.1,
CCIN, TAPBP, BAHD1, PDP1, TNK2, ENSG00000231585, ENSG00000270411, ACOX1, PDGFRA, ENSG00000170919, AL035078.3, ENSG00000223910, PACRG, MVK, IL1R1, ENSG00000273618, ENSG00000279629, SLC22A20P, MRPL20-AS1, CCL22, LINC02212, BTBD2, AC008764.7, FKBP8, CBLB,
PIGM, MYO15A, CERKL, SYDE2, CRISPLD2, SMPD4, ATF2, SNORD41, TRAPPC10, CIC, BLTP3B-DT, C5orf46, B4GALNT2, CDRT4, MOXD1, SLC4A3, ENSG00000228043, ENSG00000278954, MGRN1, PRSS16, ARPC1B, FUT5, RNU6-1286P, CNN1, SYCE1L,
TNFSF12, LPAR1, CRTC3, HBEGF, AP004609.1, ZNF19, ENSG00000279942, URGCP, POLE4, MIR6893, ENSG00000225496, AC013553.4, ENSG00000280323, RN7SL649P, SLC35A3, ENSG00000277427, GGT5, PAPPA2, MYLK2, SATB2, PAK4, MLF1-DT, ENSG00000243022, AC067930.1, L34079.2,
PAQR8, COX6C, TRHDE, PHYHD1, MYBPHL, TMEM53, ENSG00000199831, ENSG00000225640, ENSG00000257359, CCT5, ENSG00000239881, SLC23A2, AP2S1, RAD51B, AGTRAP, KLHDC7A, GABRE, BCS1L, RNF38, SIRT6, STRIP1, DNPEP-AS1, HDAC3, CALCR, ENSG00000215478,
RNA5SP358, ENSG00000227432, SLC29A4P2, ENSG00000224079, POU2AF3, FOXA2, NEURL2, ALAD, MIR153-1, ENSG00000251516, PNOC, SOX10, CCT7, JAG1, LOC124900528, URB1, GTSCR1, AL671710.1, DPM3, TET3, PAFAH2, GPRC5C, STIL, PROKR2, ENSG00000251635,
WDCP, HDAC5, ZNF142, GMFG, ZNF395, PPP1R37, BCKDK, MIR124-2, XXYLT1-AS1, ENSG00000279069, AC025165.4, ABTB1, RASSF8-AS1, ENSG00000279792, KLHL30, SORBS2, DNHD1, NKPD1, SOX3, SMG9, TAF1C, TBC1D16, XPO1, LY6D, SLC6A19,
MLLT6, RNU6-1215P, ENSG00000234782, IL17REL, NPB, USP21P2, LZTS1-AS1, TTC9-DT, SLCO2A1, ATP8B3, ARMCX4, FMNL1-AS1, RALGPS1, CGREF1, AC117383.1, GOT1, AC104417.2, GDI1, PAAF1, CELF3, AC015795.1, AP005131.3, CCL3L3, PSMD2, RHNO1,
ITPR2, AC011481.1, CARMIL2, CTSB, MIR3165, AC005225.1, KCND3, ENSG00000251680, ARMC3, ALOX12P2, CLEC20A, HTT, TRPS1, TIAM1, OSBPL5, ENSG00000271134, ENSG00000261606, FLII, ENSG00000249031, CELA3A, ZNF674-AS1, SLC67A1, UCKL1, ENSG00000204011, SBK3,
AL390778.2, RASSF2, MYH11, MIR149, SLC6A12, MOCS2-DT, ATP2A3, VIM, RAPGEF3, AL391069.3, FAF2, ATL2, CDC6, FURIN, PIPOX, ENSG00000280087, LCT-AS1, ENSG00000280222, ENSG00000257488, PBX2, ENSG00000263020, ADAMTSL5, ENGASE, ENSG00000243193, ITPR1,
FBXL15, TANGO2, CMTM2, ENSG00000229921, ARHGEF2-AS2, SNORD115-21, ENSG00000234169, KRTAP9-2, CDH23, CORO2B, CFAP36, SLC35A2, L3MBTL1, RAI1, SHOC1, SPATA1, TNFRSF10B, LINC01066, ERCC2, SPA17, ENSG00000269495, UQCC1, PAX8, TBC1D10A, PLAT,
LINC02487, ZHX2, CYRIB, AC145207.2, ENSG00000217539, ENSG00000258856, NSUN4, ALDH1B1, C1S, LINC02014, ENSG00000254887, ASB10, PCDH1, MBD6, GNL3L, ARPC5L, PRKD3-DT, MIR4262, FAM76B, PTGDS, ATP6AP1, TCF25, MIR6798, ARL6, TCF20,
KCNG2, AACS, CYP2A7, ENSG00000215094, CIMIP2C, STRA6, MYT1L, UBQLN1, SIX2, PGLYRP2, IRF9, ENSG00000279979, LHX1, ANTXRL, ZNF311, SLC66A1LP, LINC01635, RPS6KA5, AC015977.2, APC2, ARHGAP17, AC023830.3, SLC5A1, FGR, RPL31,
ENSG00000269148, PIF1, GABRA2, EVI5L, TNRC6C, MAP2K2, AMPD3, BCAN, AF111169.3, GARIN3, SPTSSB, CCER2, WIPI1, GABRG3, AL008638.5, ENSG00000224043, AL121760.1, AC004528.1, ENSG00000225022, USP36, MESP2, GLYATL1-AS1, OTOS, NCR2, AC009630.3,
ENSG00000256108, FIBP, FBN2, ZNF8-ERVK3-1, AC073655.1, HNRNPD, ENSG00000271474, SYNDIG1, LARGE1-AS1, PBLD, VKORC1, ADAMTS5, ATP2A2, LNCMB1, DNAJB8, GMDS-DT, ENSG00000255730, ERCC6, AC010333.1, ENSG00000225126, ENSG00000278451, STAB2, SEC31B, TMPRSS4, TYROBP,
USP35, AC046195.2, TREM1, ENSG00000237517, TBPL1, TMEM54, ENSG00000227540, YIPF3, ENSG00000227653, SEL1L2, PHLDB1, MYH6, AC004241.4, CYP2E1, METRNL, LY6E, RPL31P14, DOCK6, POLR2F, CFAP20DC, AC053503.4, NFKBIA, PYGB, PCBP1-AS1, ENSG00000215184,
FIG4, TYK2, AC019294.3, UBE2Q1-AS1, P2RY6, AL121987.1, PRR29-AS1, CDKN2A, GALNT16, AP001007.2, RNA5SP132, CYP2F1, ACP5, CLSTN3, AC021739.2, LINC00602, DHX40, ENSG00000276609, ERI3, DEDD, NDUFV3, NFYC, CDC25B, ENSG00000276229, TSPAN4,
DCTN3, AC130371.1, ENSG00000278050, MIR141, C12orf57, AC024619.2, HTR7P1, TNNT2, HEG1, APOL3, ENSG00000254732, UNC5C, MTMR2, ZKSCAN8, ENSG00000233547, CHCT1, LAMA5, ENSG00000230840, STAR, RNA5SP378, AP001363.1, ZNF248, KLF15, SCAMP5, LMF2,
AC105105.3, AL592301.1, PRUNE2, RGS8, CD101-AS1, PCID2, CHMP2A, COPZ2, ZNF565, XYLT2, THSD4, CAPN10, ENSG00000252839, CALM2, LINC01264, ENSG00000234895, CRB2, PRMT2IP, SACK1C, PSIP1, GLI2, ENSG00000271086, RNA5SP488, ENSG00000268564, ENSG00000254286,
ZBTB1, C6orf136, AC096536.2, ENSG00000272259, OGFR, ENSG00000267396, AC074011.1, ENSG00000231840, ENSG00000283234, GMIP, GPI, ENSG00000256514, MIR6895, RBBP8NL, FJX1, TFAM, ALG1L10P, KCNK3, SLC30A1, ENSG00000231827, ENSG00000236094, SIGMAR1, MSH6, RPA2, ENSG00000237639,
TACC2, LOC105372971, PLK3, GRK4, LINC00951, PCMT1, DVL3, SLC75A1, ITGB7, RBFADN, RNA5SP484, MYL3, RAB11A, NPM1, POLR2I, KLK4, CHD3, MIR4646, ENSG00000253920, WFDC8, LOC124904917, PFKL, SLC8A3, MIR6509, MAP3K11,
SYT17, PPY, ENSG00000229594, TMEM67, AC136777.1, IL9R, GRIK5, ENSG00000226520, ENSG00000279570, CDH3, EFNA1, CCL2, C19orf47, INCENP, ENSG00000227722, ST3GAL4, LPCAT4, IGLV3-22, ENSG00000279306, DIPK2A, ENSG00000279388, LINC00487, NOTCH2P1, ENSG00000280028, RNVU1-3,
BOC, LINC01356, KIZ, CCDC42, CTBP1, KCNK2, CNDP2, ZMYND12, LINC01837, SHFL, AC093627.3, ENSG00000279009, LOC100418961, ANK3, IL7, NOTCH4, AC008738.3, ENSG00000242147, PDE4A, HRC, BRPF1, SFTPB, RASAL1, RPS2P36, ENSG00000280415,
VPS45, UBE2W, LRRC32, CNNM3, ENSG00000271810, RARG, ZDHHC12, AP005121.2, MAVS, FGD1, THEMIS2, ENSG00000270578, LOC107986208, CEP72, TLE2, SLC13A2, RORC, PRKAG3, RASGRP2, ENSG00000224825, NT5DC2, TPM2, SDCCAG8, MARCKS, IGF2BP2-AS1,
L1CAM, PTP4A3, AC104794.3, KCNJ10, CTDSPL, CRY2, PHYHIP, SPTB, MIR4778, SLC25A25, TNFAIP1, GPIHBP1, MAPKAPK3, ENSG00000234999, KLK3, ZBP1, ENSG00000253552, AL360181.1, ENSG00000240219, ADCY5, ENSG00000235333, TTF2, MDC1-AS1, KLHL36, COMMD4,
MIR4676, AL391262.1, MFSD6, ACTG1P15, RASGRF1, UBE2D3, TNS4, MTPAP, SSTR3, YTHDF3, TFEB, MPO, HHEX, SLC7A8, LOC124900891, ENSG00000234200, ZNF12, ENSG00000205360, LINC00877, AC010632.1, ENSG00000253126, IGFBP6, AL358215.2, NR5A1, ENSG00000268279,
RCAN3, RPL37P11, SH3YL1, SKAP2, MRPS9, LINC01872, SAA2-SAA4, CATSPERG, LOC101927609, THOC5, ISM2, TNIP3, MICA-AS1, PRPF31, LOC105377203, NDRG1, KLC3, ENSG00000282278, ENSG00000213711, NINJ2, LIN52, FER1L4, MINCR, IQCE, OGFR-AS1,
MRPL36, AL645941.3, DNAH2, AC019118.2, ENSG00000273257, EHBP1L1, NECAB3, CPNE7, AL596188.1, VCAM1, CPSF1, PAX6, PLXNA1, RARA, AC241644.3, RMDN2, ENSG00000234338, CLEC4F, ENSG00000269130, ALDH3B2, LINC00365, TNNI3, ANAPC15, BSX, RGS9,
ADRM1, KIAA1328, PPP1R3F, CGB7, ENSG00000280363, CDC16, SMARCA2, ABCC11, NAP1L3, SSR2, ENSG00000230485, STAP2, RNA5SP491, CAV1, CRYBB3, ENSG00000239569, LOC100419830, PLCG1, ATRAID, RHOQ, TF, SRD5A2, GZF1, VEGFB, FBXW4,
ENSG00000266236, ICAM2, ENSG00000279311, ENSG00000258402, RNU2-58P, MRGPRF-AS1, MAP7D1, MAP4, TMEM94, CXCR4, AC004803.1, PIK3CA, ENSG00000233419, ADCY2, LINC01278, KRTAP10-6, TAP2, SPNS2, ZFP90, CHML, WDR11, LINC00391, GAK, ILF2P1, CST1,
DPF2, MCM2, PARL, ENSG00000226999, LTBP1, PHF21A, SCGB1A1, GID4, ENSG00000242444, CACNA1D, SPTAN1, MCM4, IMMP1L, CDK18, ZNF445, DNAJC5G, STARD7, ADGRG1, AC011396.1, AC015845.2, AC026740.1, COXFA4, MAP3K9, LOC105274304, FGF21,
RN7SL150P, GUSB, EPB41L1, GET4, LRTM2, ZNRF3, AL031600.3, ZFAT, ADORA2A-AS1, ACSL6-AS1, LINC01553, LOC124902013, TMEM125, NARF, FABP6, RDH5, ENSG00000273269, ADGRL3, KLK14, TULP1, VCL, TRIM41, ENSG00000268957, AP5Z1, MDFI,
CHCHD7, ANKRD17, SULT1A2, FBLN7, NUDCD3, ITGAM, AC073610.2, MOV10, MIR6833, ARPC4-TTLL3, NTRK3, FAM138B, PEX1, NAA50, VTI1A, ENSG00000213904, GLB1L, AP000553.2, ENSG00000227755, ZBTB16, DPYS, GDF2, ENSG00000262678, MBD1, CCDC61,
BTLA, ITGA3, KCNK16, RASGEF1A, ENSG00000255442, SPOPL, CENPC, SH2D5, JOSD2, RNFT1-DT, DEFA9P, LINC02369, NAA40, CAMK1, CCDC157, LINC02209, CDC7, AP001972.4, LIMS1, SFMBT2, ENSG00000255326, ECE1, ENSG00000241211, SLC7A14, LTBR,
FTL, SDSL, CDC42BPB, WSB2, WDR53, TET2, ADAMTS9, RBAKDN, PGAP3, AC010336.2, C8orf58, ENSG00000250106, ENSG00000280158, RPS11, SLC23A1, RHBDF2, ZNF217, EMC1, NDUFA3, A1BG, SAMD15, GCGR, PUDPP3, RNU6-1125P, CSPP1,
AGPAT4-IT1, RNF213, EPS8, VARS1, CLIP1, ENSG00000279083, FAM135B, CSF2RA, IGSF23, SUSD3, AC135166.1, AC015802.1, RPS27P16, ENSG00000224948, ALDH3B1, ENSG00000214900, PCDH7, FKBP1A, RNF150, ZNF620, ENSG00000256943, RHOBTB1, LZTR1, CHRAC1, ENSG00000235525,
VPS4A, CXCL17, MFSD2B, ENSG00000267506, FAM174B, ST8SIA6, NAPG, RNU6-26P, SRGAP3-AS2, BRD3, GPC2, EFR3A, PTPA, DYNC1H1, AC127029.2, AC004449.1, AJUBA, COL18A1, WDR47, WIPI2, SPACA5, LRRC49, RNA5SP425, TIMM10B, ENSG00000242293,
CFAP144P1, ENSG00000270798, NAT9, PPP1R2C, MIR6881, AC016746.1, ENSG00000213999, STAC3, GLI3, KRTAP5-9, TRMT44, PDZD2, PLXNB2, ENSG00000229068, GABPA, ENSG00000252888, AC106820.3, MRGPRF, HMGCR, ENSG00000229086, RFX2, ZNF502, PTGDR2, CHSY3, IGBP1C,
AC055736.1, CABYR, RAB2B, ANKHD1, DENND3, RASL11B, AC017083.1, NLRP1, BCL7B, MIR1253, LRRC37A7P, TTC31, RAPGEF2, WFIKKN2, FAM13C, KDELR3, ENSG00000223353, GPHN, MIR3137, TMEM9, CARD11, ENSG00000242686, TUBG1, GAPDHS, WNT5B,
LRRC20, ENSG00000263963, RHOBTB2-AS1, SLC12A6, SDF2, ENSG00000233850, GDF11, SCARNA5, RASSF8, SERTAD3, GOLGA7, POLA2, COL22A1, GPR17, SLC30A10, MUC12, ANKRD17-DT, AC019349.1, RN7SL621P, LOC100419700, GPR179, NACA, SNCG, RDH10-AS1, LOC124905173,
ENSG00000276496, SEPTIN3, ENSG00000269172, SGMS2, UFD1-AS1, AC007423.1, AC093010.3, ATOX1, RNF216, PGM1, GM2A, SCTR, TST, AC004637.1, ENSG00000279861, TMEM30A-DT, NELL2, SLC51A, THAP2, TMEM266, SPOP, CTDSPL2, KSR1, PRMT5, ENSG00000278969,
ZNF521, EMP1, AL365181.1, GJC1, SETD2, HYAL2, ACAA1, SPATA3-AS1, DMKN, GNE, DHX36, TP53I11, CACNA1A, EDDM3A, MTCYBP27, AC107375.1, PNLIPRP1, FEV, ASIC4, GLP2R, FNDC5, FBXO9, GATAD2B, COPB2-DT, KRT79,
PKNOX2-DT, CELF6, WSCD1, NISCH, POLN, CU104787.1, SCAP, PPP4R3B, SEPTIN9-DT, EFNA5, DNAJB4, LRRIQ3, IGFL1P2, SLC4A10, KIFC2, AC018752.1, OXT, AL161772.1, AC022726.2, DLX1, ENSG00000269706, C8orf90, RNFT1, ENSG00000250848, ADD3-AS1,
GPC1-AS1, MED25, LOC105371430, SNX2P2, BCLAF1, HOXC6, KIRREL3, CYP4A44P, GRM7, ZBTB20, KRT6B, ZNF79, SLC43A3, ARHGDIB, CARD19, ALCAM, AC091062.1, ENSG00000228218, MROH5, PHF23, U62631.1, AC105389.1, ENSG00000243799, RIPPLY3, SUSD2,
TEX47, KDM2B, AC027287.2, ARMCX2, C10orf90, AC023043.4, AL807752.2, DNAI2, DHX30, SGO2, MIR4316, MIR6891, ZMIZ1, AL050404.1, NOTCH3, SYBU, ENSG00000268336, AC011990.1, SP110, NMB, ENSG00000252870, CHI3L2, MSRB2, AC104564.3, NPR3,
ENSG00000239445, AMANZI, MUS81, NAV2-AS4, SLC5A2, ARL2, CLCF1, OS9, DNMT3L, PRPF40A, MIR323A, ENSG00000221857, RARRES2P9, AL135936.1, SPTLC2, ORAI2, SEC63, PLEKHG6, ENSG00000250344, SOBP, SRSF7, LHFPL6, LGR6, TLE3, LINC00290
